Organism: Homo sapiens
Source: miEAA, GO Annotations indirect mature

microRNAs (57):
- hsa-miR-1183
- hsa-miR-1271-5p
- hsa-miR-182-5p
- hsa-miR-18a-5p
- hsa-miR-18b-5p
- hsa-miR-192-5p
- hsa-miR-203a-3p
- hsa-miR-215-5p
- hsa-miR-224-3p
- hsa-miR-2467-3p
- hsa-miR-320a-3p
- hsa-miR-320b
- hsa-miR-320c
- hsa-miR-320d
- hsa-miR-331-3p
- hsa-miR-33b-3p
- hsa-miR-34b-3p
- hsa-miR-34c-3p
- hsa-miR-3613-3p
- hsa-miR-3646
- hsa-miR-3662
- hsa-miR-3678-3p
- hsa-miR-371a-3p
- hsa-miR-371b-3p
- hsa-miR-3919
- hsa-miR-4429
- hsa-miR-4475
- hsa-miR-4635
- hsa-miR-4639-5p
- hsa-miR-4705
- hsa-miR-4735-3p
- hsa-miR-488-3p
- hsa-miR-5000-5p
- hsa-miR-515-3p
- hsa-miR-519e-3p
- hsa-miR-522-3p
- hsa-miR-548aa
- hsa-miR-548ac
- hsa-miR-548ap-3p
- hsa-miR-548bb-3p
- hsa-miR-548d-3p
- hsa-miR-548h-3p
- hsa-miR-548t-3p
- hsa-miR-548z
- hsa-miR-5579-5p
- hsa-miR-5696
- hsa-miR-579-3p
- hsa-miR-6080
- hsa-miR-6512-5p
- hsa-miR-664b-3p
- hsa-miR-6741-5p
- hsa-miR-6853-3p
- hsa-miR-6892-5p
- hsa-miR-7150
- hsa-miR-7706
- hsa-miR-885-5p
- hsa-miR-96-5p

microRNA set: fast-twitch skeletal muscle fiber contraction (GO:0031443)
